# fermentative metabolism: decreased rate (glucose)

Organism: Saccharomyces cerevisiae S288C
Source: Saccharomyces Genome Database phenotype annotations

Genes whose perturbation gives this phenotype (2):
- REG1 (protein phosphatase regulator REG1): reduction of function, classical genetics PMID:6988675
- HXK2 (hexokinase 2): reduction of function, classical genetics PMID:6988675

Parent terms: is a fermentative metabolism: decreased rate
